# cornea plana 2

Organism: Homo sapiens
Source: GenCC gene-disease validity submissions

Genes (1):
- KERA (keratocan): moderate (autosomal recessive, Ambry Genetics); strong (autosomal recessive, Labcorp Genetics (formerly Invitae)) PMID:9591953 PMID:10802664; strong (autosomal recessive, PanelApp Australia) PMID:10802664 PMID:11726611

Identifier: MONDO:0009014
